Organism: Mus musculus
Source: Mouse Genome Informatics, Mammalian Phenotype annotations of single-gene genotypes

Genes whose perturbation gives this phenotype (18):
- Abl2 (ABL proto-oncogene 2, non-receptor tyrosine kinase): Abl2<tm1Ajk>/Abl2<tm1Ajk> PMID:9883720
- Avpr1b (arginine vasopressin receptor 1B): Avpr1b<tm1Wsy>/Avpr1b<tm1Wsy> PMID:12399951
- Bbs2 (Bardet-Biedl syndrome 2): Bbs2<tm1Vcs>/Bbs2<tm1Vcs> PMID:15539463
- Bbs4 (Bardet-Biedl syndrome 4): Bbs4<tm1Vcs>/Bbs4<tm1Vcs> PMID:15539463
- Cyp19a1 (cytochrome P450, family 19, subfamily a, polypeptide 1): Cyp19a1<tm1Toda>/Cyp19a1<tm1Toda> PMID:11182758
- Dst (dystonin): Dst<dt-J>/Dst<dt-J> PMID:16087202
- Egr1 (early growth response 1): Egr1<tm1Pch>/Egr1<tm1Pch> PMID:9440815
- Esr1 (estrogen receptor 1 (alpha)): Esr1<tm1Ksk>/Esr1<tm1Ksk> PMID:9037078
- Lama2 (laminin, alpha 2): Lama2<tm1Eeng>/Lama2<tm1Eeng> PMID:9710454
- Map6 (microtubule-associated protein 6): Map6<tm1Job>/Map6<tm1Job> PMID:12231625
- Mkks (McKusick-Kaufman syndrome): Mkks<tm1Vcs>/Mkks<tm1Vcs> PMID:15772095
- Ndufs4 (NADH:ubiquinone oxidoreductase core subunit S4): Ndufs4<tm1.1Rpa>/Ndufs4<tm1.1Rpa> PMID:20534480
- Oxt (oxytocin): Oxt<tm1Wsy>/Oxt<tm1Wsy> PMID:10026810
- Ptgs2 (prostaglandin-endoperoxide synthase 2): Ptgs2<tm1Unc>/Ptgs2<tm1Unc> PMID:10954756
- Rgs2 (regulator of G-protein signaling 2): Rgs2<tm1Pngr>/Rgs2<tm1Pngr> PMID:11027316
- Rorb (RAR-related orphan receptor beta): Rorb<tm1Mba>/Rorb<tm1Mba> PMID:9670004
- Tacr1 (tachykinin receptor 1): Tacr1<tm1Sph>/Tacr1<tm1Sph> PMID:9537323
- Tsn (translin): Tsn<Gt(OST63223)Lex>/Tsn<Gt(OST63223)Lex> PMID:12944470

Further genes annotated to more specific terms (39):
Lsamp, Myt1l, Nlgn1, Gng8, Trp73, Mc5r, Mag, Hdac4, Vmn2r65, Nlgn4l, Zic2, Ophn1, Dyrk1a, Rgs4, En2, Gdi1, Grn, Crebbp, Bbs1, Slitrk4, Gad2, vc, Nos1, Cdh2, Pten,
Grin1, Arx, Gria1, Kirrel3, Tpgs1, Drd2, Vmn2r53, Gtf2ird1, Trpc2, Syn3, Fmr1, Arhgap32, Apba2, Chst3

Phenotype: decreased aggression
when compared to controls, subjects exhibit less than the normal level of domineering, assault posture and/or hostile physical action
Identifier: MP:0005656
Synonyms: reduced aggression
Parent terms: is a abnormal aggression-related behavior
Child terms with annotated genes: submission towards male mice (3); decreased aggression towards mice (40)
